Relations of Homo sapiens CXCR1 in curated interaction databases, through Pathway Commons

CXCR1 interacts with ADRA1A (HPRD) [PMID 15946947]; CDK1 (IntAct/BioGRID) [PMID 21988832]; CLDND1 (IntAct/BioGRID) [PMID 32296183]; CXCL1 (BIND/DIP/HPRD) [PMID 1379593, 9195914, 15133028]; CXCL2 (HPRD) [PMID 9260277]; CXCL3 (HPRD) [PMID 8702798]; CXCL5 (DIP/HPRD) [PMID 8702798, 9692902]; CXCL6 (HPRD) [PMID 10593335]; CXCL8 (BIND/DIP/HPRD) [PMID 1840701, 8550564, 9195914, 9553055, 9725262, 10206993 and 2 more]; CXCR2 (HPRD) [PMID 15946947]; FATE1 (IntAct/BioGRID) [PMID 32296183]; GNA14 (HPRD) [PMID 8316840]; GNA15 (HPRD) [PMID 9843397]; GNAI2 (BIND/BioGRID/HPRD) [PMID 8662698, 8903513]; IGFBP5 (IntAct/BioGRID) [PMID 32296183]; PDCD6IP (IntAct/BioGRID) [PMID 21988832]; PPBP (DIP/HPRD) [PMID 8195702, 8702798]; TRARG1 (BioGRID) [PMID 32296183]; TUBA1A (IntAct/BioGRID) [PMID 21988832]; UBE2C (IntAct/BioGRID) [PMID 21988832].